# GTP-dependent protein binding

Organism: Gallus gallus
Source: Gene Ontology annotations
Aspect: molecular function
Evidence codes: IEA electronic annotation

Binding to a protein or protein complex when at least one of the interacting partners is in the GTP-bound state.

Genes annotated directly: enables, IEA (16):
AP1G1 ARFIP2 ARL13B CDC42 DNM1L EEA1 EXOC2 EXOC4 HPS6 RAB32 RAB34 RAB38 RAB3A RAB3C RAC1 RAPGEF6

Identifier: GO:0030742
Parent terms: is a protein binding
